Organism: Homo sapiens
Source: Harmonizome dataset HMDB Metabolites of Enzymes
Set type: metabolite
Association: protein-metabolite associations by manual literature curation
Measurement: association by literature curation

Genes (9):
COX10, DHDDS, FDFT1, FDPS, FNTA, FNTB, GGPS1, PDSS1, PDSS2

Set: Farnesyl pyrophosphate
Link: http://www.hmdb.ca/metabolites/HMDB00961
